Organism: Rattus norvegicus
Source: Alliance of Genome Resources disease annotations
Evidence codes: IEA electronic annotation

Associated genes (1):
- Eif2b3 (eukaryotic translation initiation factor 2B subunit gamma): implicated via orthology, IEA based on EIF2B3 (Hsa)

Disease: leukoencephalopathy with vanishing white matter 3
A leukoencephalopathy with vanishing white matter that has material basis in homozygous or compound heterozygous mutation in the EIF2B3 gene on chromosome 1p34.
Identifier: DOID:0070372
Synonyms: EIF2B3-RELATED CONDITION; VWM3
Parent terms: is a leukoencephalopathy with vanishing white matter
